Kinase: RIPK4 (receptor interacting serine/threonine kinase 4)
Species: Homo sapiens
Database: KEA3, prePPI library
Content: binding partners predicted by PrePPI

Interacting proteins (193):
NOTCH2, ANK2, BCL3, ANKMY1, ANKRD18A, ANKRD11, PRKCD, CDK1, ANKRD44, MAP3K11, YWHAQ, CASKIN2, RELA, CTTNBP2, ANKRD66, RFXANK, AGAP4, PRICKLE2, ANKS4B, LIMS2, GABPB1, ANKRD30B, IBTK, SLF1, ATM,
ANKK1, ESPN, LTK, NFKBIA, POTEJ, ANKRD7, ANKRD23, ANKRD34A, ASB6, ANKRD55, ANKRD63, FANK1, IRAK1, ASB10, POTEB2, SOWAHB, ANKRD13B, FEM1C, ASB1, INVS, TP73, ASB7, NOTCH3, TP53, ACAP2,
TUBB4B, PRICKLE1, ANK1, CSNK2A1, YWHAG, CDKN2D, ANKRD12, PRKAR2B, AKT1, ASB2, CDK6, STAT1, YWHAE, ANKRD37, ANKRD34B, DYRK1A, ANKS1B, TANC2, NFKBID, ANKRD45, MAP3K10, ANKRD20A1, CASKIN1, NFKB1, ANKAR,
PLK1, ANKRD6, GABPB2, ANKRD20A8P, ASB16, CAMTA1, ASB8, XIAP, TUBB2A, DZANK1, NFKBIZ, ANKRD13A, RNASEL, HACE1, PPP1R27, BIRC2, ANKMY2, KIDINS220, ANKRD31, SOWAHD, POTEI, ANKRD20A4P, ANKRD54, ANKRD26, IKBKB,
PPP1R16A, ANKRD20A5P, POTEC, ANKIB1, ANKLE2, PRKCB, ASB14, DAPK2, SRC, FEM1A, ASB18, ANKRD61, ASB15, NOTCH1, CDKN2A, YWHAB, ANKRD52, ANKDD1A, ANKRD40, BANK1, ANKRD2, ANKRD50, MAPK6, ANKRD28, JAK2,
ANKRD16, ANKRD18B, ANKEF1, ASPG, RPS6KA1, ANKRD65, CLPB, ANKRD60, ANKRD49, GLS, PPP1R16B, FEM1B, ANKHD1, ILK, ANKRD19P, ANKRD33, CASP8, ASB4, MAPK1, GPANK1, DVL2, PSMD10, ASB5, RIPK4, ESPNL,
BCORL1, ANKRD27, USH1G, ANKRD24, ANK3, ANKRD36B, PRKAR2A, MIB1, YWHAZ, EHMT1, GSK3B, ANKDD1B, DAPK1, ANKRD42, GIT2, ANKRD30A, MIB2, ANKS1A, KALRN, POTEH, POTEF, ANKRD17, ANKRD34C, ANKS6, CCDC144CP,
BARD1, PIK3R4, GLS2, NOTCH4, OSBPL1A, UBD, POTEG, POTEA, EGFR, ANKRD36C, EHMT2, ANKFY1, KANK1, ABTB2, TRIM28, BRCA1, AURKA, PRKACA
